# cleavage furrow

Organism: Caenorhabditis elegans
Source: Gene Ontology annotations
Aspect: cellular component
Evidence codes: EXP inferred from experiment; IBA biological aspect of ancestor; IDA direct assay; IEA electronic annotation

The cleavage furrow is a plasma membrane invagination at the cell division site. The cleavage furrow begins as a shallow groove and eventually deepens to divide the cytoplasm.

Genes annotated directly (19):
- ani-1 (Anillin-like protein 1): located in, IDA PMID:15930113; IDA PMID:25843030; IEA
- cyk-1 (WAPL domain-containing protein): located in, IDA PMID:9645949
- cyk-4 (Rac GTPase-activating protein 1): is active in, IBA
- dyn-1 (Dynamin): located in, IDA PMID:12498685
- let-502 (Rho-associated protein kinase let-502): located in, EXP PMID:12006612; IEA
- mel-26 (Protein maternal effect lethal 26;Protein roadkill): located in, IDA PMID:16169482
- nmy-2 (Myosin-11): located in, IDA (existence overlaps asymmetric neuroblast division) PMID:20929735; IDA (part of P0) PMID:27989674; IDA PMID:9645949
- nop-1 (Pseudocleavage protein nop-1): located in, IDA PMID:22918944; IEA
- pod-1 (Coronin-7): located in, IDA PMID:16169482
- rfip-1 (FIP-RBD domain-containing protein): is active in, IBA | located in, IEA
- rho-1 (Ras-like GTP-binding protein rhoA): located in, IDA PMID:16580995; IEA
- sao-1 (GYF domain-containing protein;Suppressor of aph-1): located in, IDA PMID:19528325
- sep-1 (Separin homolog sep-1): located in, IDA PMID:20116245; IEA
- syx-4 (Putative syntaxin-4): located in, IDA PMID:10421575
- unc-45 (UNC-45/Cro1/She4 central domain-containing protein): located in, IDA PMID:15454571
- unc-59 (Septin): located in, IDA PMID:11034910; IEA
- unc-61 (Septin;Septin-type G domain-containing protein): located in, IDA PMID:11034910
- zen-4 (Kinesin-like protein): located in, IDA PMID:15458647
- zfyv-19 (FYVE-type domain-containing protein): is active in, IBA

Identifier: GO:0032154
Parent terms: is a plasma membrane region; part of cell division site
